PD135167
Homo sapiens, Probes & Drugs

Targets (6):
- BMX (BMX non-receptor tyrosine kinase): covalent; biochemical pActivity 8.06
- BTK (Bruton tyrosine kinase): covalent; biochemical pActivity 7.91
- JAK3 (Janus kinase 3): covalent; biochemical pActivity 5.67
- BLK (BLK proto-oncogene, Src family tyrosine kinase): covalent; biochemical pActivity 6.61
- MTOR (mechanistic target of rapamycin kinase): biochemical pActivity 6.68
- TEC (tec protein tyrosine kinase): biochemical pActivity 7.24
